# KPNRTBM1

Organism: Homo sapiens
Source: Harmonizome dataset CCLE Cell Line Gene Expression Profiles
Set type: cell line
Association: gene-cell line associations by differential expression of gene across cell lines
Measurement: gene expression by microarray

High expression (758):
SCN3B, ZNF536, TENM4, AAK1, ISLR2, GARNL3, THSD7A, TMEM151B, LOC283731, RIMBP2, MARCHF11, ELAVL4, ANK2, SNAP91, NRSN1, BSN, KIF26A, ENPP2, TMOD1, MATCAP1, DBIL5P2, LINGO2, RNF112, IGSF9B, SHC2,
RNF150, GPR155, TBX3, RTN1, RBMS3, LUC7L, LRRTM2, CRMP1, PRPH, IGLON5, NFXL1, SLC10A4, LOC90246, CUX2, AARS2, RAI2, ZNF555, LOC401176, SHC3, LOC400692, DKK2, CSRNP3, CACNA1B, APC2, ZFHX3,
STX1B, GPC2, CLASP2, LNPK, CCNI, TTL, MCRIP1, ADGRL1, PCDHA9, DPYSL4, MAOA, LRBA, KLHL13, CAMSAP1, AMH, ZNF599, APBA2, SSH2, LOC100379224, FAXC, LAMTOR3, RNF157, GREB1L, TTC3, CELF5,
SULT4A1, SNHG14, WDR86, HAND2-AS1, ARL6, RET, SARM1, LINC01963, FOXO3, AUTS2, PDZD4, GRK3, ANKRD13B, NUDT10, CSNK1E, C11orf96, NBEA, ZKSCAN7, RBFOX2, STH, AGTPBP1, UNC5B, PCDHB14, ARK2C, TCEAL7,
PIANP, TTC9B, ABCA3, CORO6, ZNF528, GRK4, ATCAY, HECTD4, ZNF618, FAM219A, SORCS1, JPH4, NTRK2, PLD5, SRCIN1, TMEM108, PCBP3, PALM, GDAP1L1, ELAVL3, RASL10B, ADAMTS9, ZNF510, MAB21L1, BPTF,
DCAF7, INA, GAREM2, TVP23A, AP3B2, PLEKHM3, FAM163A, WDR82, CHRM1, SPAG9, ISL1, PHOX2B, ZFHX2, FEV, FOXC1, KIAA1549, CEP68, TSTD2, LDHAL6A, UNC79, ADCYAP1, CRTAC1, NCAN, MAB21L2, RALGDS,
ATP7A, DCHS1, TLX2, DNAJC18, VAX2, QRICH2, SYT11, HAND2, ATAT1, ZNF821, ZNF667, RAMP2, OSBPL8, DACT3, MEIS3, MLLT1, XPR1, MAST1, MTMR9, FAM131B, ZNF781, ZMIZ1, SHD, ASTN2, PHYHIPL,
IP6K1, CERK, SLC7A14, KCTD16, HDGFL3, DOK4, PPEF1, P2RX3, GPRASP1, NPY, LRRN3, ACTL6B, LINC02210, STMN4, SCAMP5, MAGI2-AS3, NDRG4, PHF21B, HDX, FRRS1L, KIF5C, KANSL1, ZNF462, SCRT1, CLIP3,
TTC28, ZNF248, KCNK4, ST13, NACAD, ZNF793, PAFAH1B1, ADAMTS9-AS1, NSG1, UBE2O, CRACD, DCX, VN1R1, ACVR2B, MIR99AHG, NRXN2, MMD, SLC4A8, MYCN, GTPBP1, LOC100128361, ZNF30, FAM66C, SH3PXD2A, UNK,
SEPTIN3, CEP44, CTNNA2, SH3GL3, CHRNB4, ZNF320, ZNF573, TENT4A, APC, LUC7L3, ZFP90, H3-3B, KIF21A, ZNF559, PRSS12, PARP6, CCNYL2, KBTBD6, EBF4, LINC01587, MARCHF6, SGSM1, FIMP1, EPM2AIP1, FAM218A,
SLC26A10P, SYT1, TBC1D30, PCDHB10, RPS6KL1, DPYSL2, STMN2, ADGRB3, FBLL1, ICA1, NUDT11, OPRM1, FAM13C, CEP120, CLASP1, ZNF785, SBK1, ZSCAN9, ZNF594, NPY2R, RAB11FIP2, HMBOX1, TUG1, GPR19, GFOD2,
RUNDC3B, RIC3, IRGQ, ZKSCAN2, VIP, ARF2P, ZNF300, GPRASP3, CASKIN1, C14orf132, UBE3A, PRRT2, SLC6A2, MYCNOS, DBH, CBLN4, GFRA2, COX11, GATA3, PWWP2A, KLC1, MSRB2, TMEM169, ZNF506, LRP3,
DRC5, PCDHAC1, LHFPL4, CACNG2, LOC100128288, HNRNPDL, RAPGEF6, FSD1, PLCD4, SYN1, PURG, CCDC3, FAM167A, PAFAH1B3, ZNF738, PCDH17, PTPRS, TUBB2B, CHRNA3, ULK2, CDH24, MYEF2, CNGB1, PCSK1N, KCNK10,
ATRNL1, NAALAD2, PWAR5, SLITRK6, GABPB1-IT1, SYNPO2, RIPPLY2, KCNT2, RNF111, CNTN2, PHOX2A, ZCCHC18, MORN4, SBF2, GRIA3, PSD2, ZDHHC15, EML5, HEXD, UBQLN2, ALK, FLJ37201, CPLX1, GTF2H5, NAP1L5,
TLL2, MEX3A, PLPPR5, GNG3, STOX2, BCLAF1, BOLA3-DT, GPR88, ZFP14, DPP6, TTBK1, MAML3, ASIC3, SEC61A2, AGPAT5, MAPK7, RTKN2, ZNF502, ZNF48, RADIL, DOP1A, HCN3, ZNF583, METTL9, ZNF660,
CELSR3, SCAPER, ZNF540, C1orf21, SLC22A17, OLFM3, SYT9, CELF6, HOXD3, SHISA3, IKZF4, KIF5A, SNAP25, TPTE2P6, ZNF286A, MAPT, C2orf68, SKA2, GJC1, PPM1D, ZSCAN12, NRG3, FAM110B, TSPYL4, CALY,
SNRNP35, SOX12, LGI1, FGF10, TLCD3B, NNAT, MIR4453HG, MTMR4, SRRM4, PABPC5, PLEKHA6, ZDHHC17, LOC100507194, NOTCH4, NISCH, DGKI, JPT1, CBLB, ZNF605, KCTD12, TH, SOX11, CHD9, BRSK2, WDR47,
TRO, SEPHS1, KCNH8, CHODL, ZNF519, IL17RD, TWIST1, DCLK1, ZNF445, MBTD1, C6orf163, ZSCAN29, ZNF596, ZC2HC1A, CPNE8, DDX25, CCDC177, LOC400654, KHDRBS3, LY6S-AS1, LOC100130219, CROCCP3, DUSP26, TXK, GPRIN1,
GABRB3, LOC286059, CRAMP1, ARMCX4, ZNF780B, ADCYAP1R1, STXBP4, TMEM181, SNRPE, FAM184A, TLK2, GLCCI1, KPTN, GPR173, PGAP1, MYT1L, HOXD8, ESRRG, DLGAP2, IRS2, NMNAT2, PCBP4, CENPV, DIABLO, ADAMTS9-AS2,
SLC18A3, CAMKV, TFAP2B, CLEC4F, TRAF3IP2-AS1, ELAVL1, NT5DC2, PKIA, KMT2A, MSANTD2, ZNF197, TNRC6B, TRIM13, FOXN3, ASTN1, SMARCA4, INSM2, ZNF302, SRSF6, RBM4B, ATP6V1G2, ZSCAN12P1, ST6GAL2, MUM1, CNTLN,
CEP95, FGF14-IT1, DUSP8, SRSF12, CIRBP, CUEDC2, TRIM24, MACROH2A2, MLLT11, FAM13A, LOC100294362, ZNF853, CCDC112, NSG2, HAND1, SYCP2L, HNRNPA1, TSC1, KATNBL1, BRIP1, MAP3K1, PTOV1, SYN2, ZFP1, POU6F1,
LYSMD4, FAAP100, TMEM74B, NAPB, PAK3, GUSBP1, HOXD9, ATP2B3, MAGI3, KIF3A, TUBB4A, ZNF562, ZNF711, ZNF135, SERPINF1, SLC30A9, SMAD9, CEP72, SETMAR, PAXBP1-AS1, REEP1, CCDC136, MYT1, ST8SIA2, GDI1,
XKR6, POPDC2, NAP1L3, PBRM1, CASTOR3P, ZNF287, IQCN, UNC13A, DCAKD, RAPGEF4, CTNND2, CDKN1B, CNRIP1, MOAP1, AMER3, SLC1A2, ZNF577, KLHL42, ARHGAP31, ZNF428, MAMDC4, SUGT1P3, PRCD, TLE4, GNG4,
DTD1, KLHL25, GATA2, SHF, NFYB, PITPNB, MAGI1, CHD3, SGSM2, TMEM100, GDAP1, C7, GAP43, NTRK1, TNKS, CAPRIN1, SPSB4, ATXN2, APLP1, DNAJB5, SLC8A2, YPEL4, CPXM1, PAK5, MARCHF5,
ZSCAN26, ZNF337, ADD2, SESTD1, ARHGEF7, CRABP1, KLHL9, ZNF814, KCNC1, MVB12B, MEIS2, NEFM, FGFBP3, SGIP1, ZNF490, JAKMIP3, ZNF792, NEXMIF, PDE2A, KCTD6, SIRT4, PPFIA2, PCDHA2, CD200, CDC5L,
DCP1A, ATP1A3, GABBR1, ABHD18, EPS15L1, STMN3, HAPLN4, GULP1, PKNOX1, ZNF512, ZNF764, TMOD2, ZNF565, HMGB1, RPRD1A, LY6H, LMO1, DPYSL5, GSTA4, THAP2, LOC90834, JPH3, MTCL3, FZD3, FGD5-AS1,
SATB1, CALM1, ZFP37, ENAH, ARHGDIG, FRS3, ACKR1, TMSB15A, HMGCLL1, TMSB15B, HTR1E, NAV2, SHPRH, CELF3, CENPF, FLJ22184, MCF2L, TMEM170B, MICAL1, COL26A1, METTL14, VASH1, TBCD, ZNF233, UNC5C,
TCF4, NYNRIN, C14orf93, TUBA1A, SPRED2, ZFP28, ZNF37A, CCNJ, ZNF285, UTP14C, EDA2R, PI4KA, VWCE, CD8A, RUNX1T1, TAGLN3, MED13, ZBED5, GNAO1, ITGB1BP2, PPM1E, VEZF1, KIF3C, REEP2, SULT1C4,
ZNF566, BRAP, CPAP, PLPPR3, HNRNPA0, GNG8, CALN1, MPHOSPH8, SIMC1, C14orf39, ZNF514, TSC22D1-AS1, ELP1, GPBP1, MEIS1, SVOP, SUMO4, FLRT1, CADM3, TRAF6, PLXNA4, PAPSS1, PANK1, FAM167A-AS1, CSRNP2,
TOMM20, RAB3A, ZNF260, LOC646903, BEGAIN, RIT2, SAMD14, KLHL28, KLF12, CDKL3, LINC00294, KRABD2, TTC8, MAGEE2, RPS23, ADGRA3, TBC1D5, MAP6, LOC100286925, RUNDC3A, EFR3B, STXBP1, DOCK4, TMEM35A, FXYD6,
YWHAG, QDPR, PSMA3-AS1, YEATS2, MSANTD4, ZNF471, ELAVL2, CHGB

Low expression (630):
CD2AP, GGCT, TMED5, CFAP126, MAFK, PPP2R5A, SLC1A3, PDIA6, INGX, CPNE5, CCR6, LMOD3, GNG5, TXNDC12, MYO3A, MED8, ELOVL1, TRAPPC3, FLJ32154, ADPRH, DDI1, DOCK9, SLC66A3, TAS1R2, TIFA,
RSPH4A, SYPL1, MGC27382, CLEC4D, SDHB, PIEZO1, LINC00173, CRYGD, BCAS1, APOA1, CIMAP1A, DNAH17, IFT70B, DPH3P1, SLC28A3, GPN2, GYPA, CAP1, SCP2, RABGAP1L, CD209, NR6A1, TMEM50A, CASP8, CMPK1,
PKD1L1-AS1, NFS1, CFAP45, EFCAB14, RREB1, LOC100506406, TRIM56, NHEG1, TECTB, TEX36, BCL10, GCFC2, CELA2B, NOBOX, FOLR3, CHCHD10, KLC3, EMC1, SLC16A11, DR1, PCSK9, MYH4, ANKRD13C-DT, BCL2L12, PFKFB1,
RRAGC, C11orf86, FAM24A, HMGCL, LINC00479, IL2, STAT1, ADAD2, LOC100507520, TRAM1, LARGE2, CC2D1B, SMIM12, IFT25, EFHD2, TMEM63A, PLEKHF2, ADI1, CSRNP1, FBXO42, UFL1, MTF1, AK2, FAM3B, SCGB1D1,
NECAP2, ADAMTS20, SZRD1, LINC00485, TMBIM1, SH3GLB1, PRICKLE3, NRDC, PTPRJ, MECR, CYBB, SERPINB4, NMNAT1, SLC9A1, CIB1, RNF19B, PEF1, LOC648987, CD82, C8A, FOXP4, PTPRU, B4GALT1, GARIN1A, PPP6R1,
TRAM2, TPRG1L, MUL1, EEF1AKMT1, ITGAL, ALPL, NLRP7, VNN2, NPC2, PLEKHG5, TSGA10, ZC3H12A, SSTR5, DLL1, RAX, ALDH9A1, ANXA7, HLA-E, DKKL1, TP73, NAT1, SDF4, CFLAR, LHPP, TEX11,
MYADML2, MOB1A, MED18, MTMR10, PGK2, EGLN1, PPT1, MT1X, ELK4, WT1-AS, REN, SACK1H, RNLS, SOCS3, ASIC4, ANKRD13C, CTBS, CSRP1, OR1J4, CARINH, TG, OMA1, LOC100506457, TCP11L2, FMO5,
SLC49A3, KBTBD3, ARHGEF38, BRAF, ABCF3, SSU72, MPL, LINC00589, RNF6, MRPL37, HOTTIP, FAP, MLH3, SLC66A1, SLC10A3, KDM5D, PAFAH2, TAP1, ECE1, SRGAP3-AS2, IRAK4, RCAN3, LSM10, PI4K2B, ZNF718,
ANXA2, BHLHE22, COQ10B, ESR1, SLC24A3, MORN5, SLC8B1, AA06, MIER1, SLC25A43, DTX2, MYF5, THRAP3, DLX4, ADM2, LOC153684, TMOD3, PUSL1, TMEM69, KIF12, LOC255654, SPATA3, TNFRSF10C, TMEM106C, ADPRS,
ELOA2, CASP7, WRAP73, FAM47B, DTX3L, DEFB126, IRF3, RER1, KLHL36, ALDH3B2, TM2D1, PARP9, PPIE, NUDT19, TMEM59, SIGLEC7, C5orf58, RAD21L1, C12orf42, BTK, MYBPC3, C1QTNF7, IQGAP1, ABHD15, GPRIN2,
RILP, M6PR, MAGT1, CSRP3, RBFOX3, LOC284788, ACSS3, SOX10, NECTIN1, CFAP47, SIK2, PLEKHH2, TSLIG1, MAGEC1, GCNT4, SOX1, AVL9, RPS6KA4, GLMN, TCFL5, TCL6, MT1F, VASP, MYH14, SPINK13,
P4HA3, BFSP2, SNAP23, LMAN1L, HBD, IFIH1, PPCS, SOX18, TGFB3, NKX2-3, LNPEP, HLA-G, FPGT, NKX6-1, INSL5, DPYS, MCFD2, ANXA4, LOC100506558, NEK7, ADCY8, ALG6, PAX9, PCDHGC5, SPDYA,
GRIN2D, NCEH1, ARPC1B, BAHCC1, CASP6, RNF151, DOCK3, TAPBP, SH3BGRL3, MRPS15, DES, ANXA2R, YRDC, MBNL1, FAM199X, CCDC69, CARTPT, PLEKHG6, MKNK1, SGK2, PCSK4, NUDT9P1, TESPA1, HOXB-AS3, GPR31,
PLP2, STAT6, FAT2, UHMK1, MT2A, C1orf53, TNP1, SLAMF8, DPT, ADIPOR1, S100A13, HIPK3, ELF4, P3H2, DDOST, SLC45A3, MOV10, LDLRAP1, CYSLTR1, RCSD1, IGLV4-3, TGFBR2, PANX3, NADK, PLA2G12B,
ZNF593, PCGF5, HDAC1, CLECL1, KRTAP2-4, ZNF473CR, CCDC88B, AGTRAP, PBXIP1, DEFB132, ITGB7, MRGPRF, ABHD14B, COMMD8, TRADD, CD58, EIF3I, HOXB1, OSTF1, CTSA, TMEM102, ACCS, FLJ31356, OSR2, ACOT11,
GCHFR, ACOT13, CYB561A3, CCDC190, TCEANC2, H6PD, TBC1D10A, PIP, CCDC38, EBNA1BP2, BMP6, ASPG, ESYT2, PYY, CD86, LOC284561, LINC00326, AATF, SREBF1, ITCH, RIGI, TYW3, FEM1B, LOC285095, CASP12,
ITPR3, ERAP1, LRRC42, PWWP3B, STYX, GBP5, SP110, PIGB, UVRAG-DT, HAS1, TMBIM6, LOC100130548, NMI, NOL10, SOX6, CD164, DNASE2, ANXA11, LOC100128176, TXNDC11, PIGV, IL17RC, WHRN, HDC, RHOG,
LOC284661, FRMD8, ST6GALNAC1, KLHL21, PITHD1, MS4A4A, DPH2, TAF12, SYNJ2, LINC02905, TMBIM4, GSDMD, RNF181, ARHGAP18, UBE2J2, RNPEPL1, ZNF469, KIAA0319L, CCR2, MRPL17, ZBTB32, HOXC8, SERINC3, MYOZ3, FYCO1,
SP6, ECEL1, IDH3A, MYLK3, CCDC148, RPRML, KAZALD1, WNT2, LEF1, KCNC4, NCR2, AGPAT2, VAMP3, ZBTB7B, DCDC2B, KHDC1, ZNHIT6, ATP6V0B, FGL1, SIGIRR, COL4A3, CLIC1, NPC1, POP5, CSF2,
RSPO2, ZSCAN4, MYH9, MOB3C, TRAJ28, APCS, CST1, CD300C, GIMAP6, PTPN3, ZSCAN20, SFT2D2, RPF1, CHST13, ATL3, SQOR, NBPF3, CFAP206, SPRYD3, GDNF, ESRRA, CACNA1I, SLC30A1, ADAM9, TMEM72-AS1,
ZG16, MYO1F, ADRA1D, SFMBT1, HLA-DMB, SPANXA2-OT1, FFAR2, PPP2R1B, AP1S3, TMEM35B, CXCR6, DNTTIP2, LOC100506446, GMPPA, COTL1, ITIH5, SELENOT, SSR4P1, BAIAP2L2, EDEM2, PPM1J, ALX4, C7orf57, IKBKB, LOC100506371,
ARF6, AKIRIN1, HPS1, CD46, CCDC70, HEXB, DKFZP434J0226, CEBPB, NAA20, ITPRIP, CABP4, ZZZ3, ADGB, IKBKE, MIOX, GPBP1L1, S100A12, DUSP14, RND1, MYC, FAM181A-AS1, LILRB3, IFT70A, FAM151A, HES2,
ALPP, DYDC1, STK3, KCNH3, MLXIPL, CEACAM1, NFKB1, RFTN2, PRKCD, IGHV3-73, PSMB2, DHRS9, GSG1L, PRR32, IL1RAP, ELF1, DDX60L, FBXO44, TPCN1, BECN1, TMEM179B, TRAV5, ITPRID2, AMN, DCUN1D1,
TMEM109, GLTP, HCG26, PTGER4, COL24A1, MAGEA1, HPYR1, CASP9, MVP, PPP1R2, DNAJC1, LOC152225, GABBR2, NUP37, PSMB8, CPT2, LINC02875, ZCCHC17, AIPL1, ACP3, SLC35A2, MICB, SIK1, DNPEP, SEMA6B,
BTN3A2, SMC1B, TMED9, CIROZ, OAZ3, SH3TC1, TMEM234, SFT2D1, GGCX, FAM162B, UBIAD1, ODAD1, VGLL2, FGGY, GPR183, TPP1, IRGC, CASP14, ELL, BMP8B, FGG, BROX, IGHE, FOSB, SPAG1,
PSMB9, S100A9, SMPDL3B, ICMT, CELA2A
